Organism: Homo sapiens
Source: Comparative Toxicogenomics Database

Marker or mechanism genes (4):
- CCND2 (cyclin D2): PMID 24705253, 29642246
- AKT3 (AKT serine/threonine kinase 3): PMID 22729224
- PIK3R2 (phosphoinositide-3-kinase regulatory subunit 2): PMID 22729224
- PIK3CA (phosphatidylinositol-4,5-bisphosphate 3-kinase catalytic subunit alpha): PMID 22729224

Disease: Megalancephaly Polymicrogyria-Polydactyly Hydrocephalus Syndrome
Identifier: MESH:C566381
